Organism: Homo sapiens
Source: Harmonizome dataset MW Enzyme Metabolite Associations
Set type: metabolite
Association: protein-metabolite associations from low-throughput or high-throughput metabolomics studies
Measurement: association by data aggregation

Genes (19):
- JMJD7-PLA2G4B (JMJD7-PLA2G4B readthrough)
- MBOAT2 (membrane bound glycerophospholipid O-acyltransferase 2)
- PLA2G10 (phospholipase A2 group X)
- PLA2G1B (phospholipase A2 group IB)
- PLA2G2A (phospholipase A2 group IIA)
- PLA2G2D (phospholipase A2 group IID)
- PLA2G2E (phospholipase A2 group IIE)
- PLA2G2F (phospholipase A2 group IIF)
- PLA2G3 (phospholipase A2 group III)
- PLA2G4A (phospholipase A2 group IVA)
- PLA2G4B (phospholipase A2 group IVB)
- PLA2G4C (phospholipase A2 group IVC)
- PLA2G4D (phospholipase A2 group IVD)
- PLA2G4E (phospholipase A2 group IVE)
- PLA2G4F (phospholipase A2 group IVF)
- PLA2G5 (phospholipase A2 group V)
- PLA2G6 (phospholipase A2 group VI)
- PLAAT3 (phospholipase A and acyltransferase 3)
- PLB1 (phospholipase B1)

Set: 1-(1-Alkenyl)-sn-glycero-3-phosphoethanolamine
Link: https://www.kegg.jp/entry/C04635
